Gene list: Orofacial Pain
Species: Homo sapiens
Database: Harmonizome dataset DisGeNET Gene-Phenotype Associations
Link: https://www.disgenet.org/browser/0/1/0/C0178782
Set type: phenotype
Association: gene-phenotype associations curated from genetic association studies
Measurement: genetic association by data aggregation from genome-wide association and other genetic association studies

Genes (39):
NPFF, BDNF, TACR1, MC1R, MAPK14, TAC1, RNF19A, IL1B, HCRTR1, TRPV1, TRPA1, TTN, ATP6V0D1, POLDIP2, JUN, MAPK8, CRK, SLC17A6, TRPM8, TNF, XCL1, TLR4, AHSA1, GRAP2, HCRT,
LRP5, MGLL, PTGS2, CXCL13, UBXN11, TNKS, XCR1, MT-CO2, CDK5R2, AIMP2, MAPK1, CXCR5, ASIC1, FAAH
